RFC2 (Homo sapiens): relations recorded in curated interaction databases

RFC2 interacts with APEX1 (BioGRID) [PMID 28986522]; BAP1 (BioGRID) [PMID 35446349]; BARD1 (BioGRID) [PMID 22990118]; BIRC3 (BioGRID) [PMID 30948266]; BRCA1 (BioGRID) [PMID 22990118, 25184681]; BRD2 (BioGRID) [PMID 31753913]; BRD3 (BioGRID) [PMID 30554943, 31753913]; BRD4 (IntAct/BioGRID) [PMID 12192049, 24981860, 30554943, 32416067]; BRD7 (BioGRID) [PMID 30940648]; C9orf78 (BioGRID) [PMID 35241646]; CAND1 (IntAct/BioGRID) [PMID 21145461]; CCDC8 (BioGRID) [PMID 24711643]; CCND1 (BioGRID) [PMID 21654808]; CCNF (BioGRID) [PMID 36114006]; CCT7 (HPRD) [PMID 12192049]; CCT8L2 (BioGRID) [PMID 33961781]; CDC5L (IntAct/BioGRID) [PMID 20467437]; CDCA5 (BioGRID) [PMID 31010829]; CENPA (BioGRID) [PMID 34079125]; CEP164 (IntAct/BioGRID) [PMID 26638075]; CEP76 (BioGRID) [PMID 23443559]; CFTR (IntAct/BioGRID) [PMID 26618866, 36012204]; CHD1L (BioGRID) [PMID 19661379]; CHTF18 (BioGRID/HPRD) [PMID 12930902, 22939629]; CHTF8 (HPRD) [PMID 12930902].
RFC2 interacts with CIT (BioGRID) [PMID 31586073]; COPS5 (IntAct/BioGRID) [PMID 21145461]; CUL1 (BioGRID) [PMID 34237211]; CUL3 (IntAct/BioGRID) [PMID 21145461]; DAXX (IntAct/BioGRID) [PMID 26496610]; DDRGK1 (BioGRID) [PMID 32807901]; DDX1 (BioGRID) [PMID 22863883]; DDX11 (BioGRID) [PMID 18499658]; DERPC (HPRD) [PMID 12930902]; DOT1L (BioGRID) [PMID 35850772]; DSCC1 (IntAct/BioGRID/HPRD) [PMID 12930902, 26186194, 28514442, 33961781]; DVL2 (BioGRID) [PMID 36398662]; E2F4 (BioGRID) [PMID 35253629]; ECT2 (BioGRID) [PMID 22990118]; EFTUD2 (BioGRID) [PMID 28515276]; EIF3E (IntAct/BioGRID) [PMID 26496610]; EP300 (BioGRID) [PMID 33742100]; ESR1 (IntAct/BioGRID) [PMID 31527615]; ESR2 (IntAct/BioGRID) [PMID 21182203, 29509190]; EXOSC1 (IntAct/BioGRID) [PMID 26496610]; EZH2 (BioGRID) [PMID 27634302]; FANCD2 (BioGRID) [PMID 31180492]; FLII (BioGRID) [PMID 22863883]; FZR1 (BioGRID) [PMID 33306668]; GABARAPL2 (IntAct) [PMID 20562859].
RFC2 interacts with GATA4 (BioGRID) [PMID 35182466]; GINS3 (BioGRID) [PMID 26344197]; GNB2 (BioGRID) [PMID 37689310]; GRWD1 (BioGRID) [PMID 29991511]; GTF2F1 (BioGRID) [PMID 17643375]; H2AC4 (BioGRID) [PMID 27248496]; H2AC8 (BioGRID) [PMID 27248496]; H2BC21 (BioGRID) [PMID 35271311]; H2BC3 (BioGRID) [PMID 27248496]; H3-3A (BioGRID) [PMID 36089195]; H3-3B (BioGRID) [PMID 36089195]; H3C1 (IntAct/BioGRID) [PMID 29568061, 36089195]; H3C10 (IntAct/BioGRID) [PMID 29568061, 36089195]; H3C11 (IntAct/BioGRID) [PMID 29568061, 36089195]; H3C12 (IntAct/BioGRID) [PMID 29568061, 36089195]; H3C2 (IntAct/BioGRID) [PMID 29568061, 36089195]; H3C3 (IntAct/BioGRID) [PMID 29568061, 36089195]; H3C4 (IntAct/BioGRID) [PMID 29568061, 36089195]; H3C6 (IntAct/BioGRID) [PMID 29568061, 36089195]; H3C7 (IntAct/BioGRID) [PMID 29568061, 36089195]; H3C8 (IntAct/BioGRID) [PMID 29568061, 36089195]; H4C1 (BioGRID) [PMID 27248496, 30804502]; H4C11 (BioGRID) [PMID 27248496, 30804502]; H4C12 (BioGRID) [PMID 27248496, 30804502]; H4C13 (BioGRID) [PMID 27248496, 30804502].
RFC2 interacts with H4C14 (BioGRID) [PMID 27248496, 30804502]; H4C15 (BioGRID) [PMID 27248496, 30804502]; H4C16 (BioGRID) [PMID 27248496, 30804502]; H4C2 (BioGRID) [PMID 27248496, 30804502]; H4C3 (BioGRID) [PMID 27248496, 30804502]; H4C4 (BioGRID) [PMID 27248496, 30804502]; H4C5 (BioGRID) [PMID 27248496, 30804502]; H4C6 (BioGRID) [PMID 27248496, 30804502]; H4C8 (BioGRID) [PMID 27248496, 30804502]; H4C9 (BioGRID) [PMID 27248496, 30804502]; HDLBP (BioGRID) [PMID 36244648]; HGS (IntAct/BioGRID) [PMID 32296183]; HIF1A (BioGRID) [PMID 27320910]; HLTF (BioGRID) [PMID 24981860]; HMGA1 (BioGRID) [PMID 35271311]; HNRNPCL2 (BioGRID) [PMID 33961781]; HNRNPH1 (BioGRID) [PMID 26760575]; HNRNPU (IntAct/BioGRID) [PMID 26496610]; HSCB (IntAct/BioGRID) [PMID 28380382]; HSPA1A (BioGRID) [PMID 32687490]; HSPA1B (BioGRID) [PMID 32687490]; HSPA7 (BioGRID) [PMID 32687490]; HUS1 (BioGRID/HPRD) [PMID 11907025, 35271311]; IFI16 (BioGRID) [PMID 25693804, 31665637]; IRF2 (IntAct/BioGRID) [PMID 30833792].
RFC2 interacts with JUN (IntAct) [PMID 25609649]; KDM4A (IntAct) [PMID 23871696]; KIF14 (BioGRID) [PMID 31586073]; KRT18 (BioGRID) [PMID 22863883]; LIMCH1 (BioGRID) [PMID 26186194]; LIN28A (IntAct) [PMID 34816099]; LMNA (BioGRID) [PMID 32344865]; LRRFIP1 (BioGRID) [PMID 22863883]; MAFB (BioGRID) [PMID 31822558]; MAPT (IntAct) [PMID 26269332]; MAU2 (BioGRID) [PMID 31010829]; MCM9 (BioGRID) [PMID 26300262, 26870752]; MDC1 (BioGRID) [PMID 22990118]; MEN1 (BioGRID) [PMID 35850772]; MYC (IntAct/BioGRID) [PMID 17314511, 29467282, 30415952]; NBR1 (BioGRID) [PMID 33545068]; NFATC1 (BioGRID) [PMID 27637333]; NFATC2 (BioGRID) [PMID 27637333]; NFX1 (BioGRID) [PMID 31059266]; NKX2-1 (BioGRID) [PMID 28192407]; NOP56 (IntAct/BioGRID) [PMID 26496610]; NPM1 (BioGRID) [PMID 35271311]; NR2C2 (BioGRID) [PMID 30463901]; NT5E (BioGRID) [PMID 26186194]; NUDCD1 (IntAct) [PMID 29021621].
RFC2 interacts with NUPR1 (BioGRID) [PMID 32780723]; PARP1 (BioGRID) [PMID 34079125, 35271311]; PAXIP1 (BioGRID) [PMID 22990118]; PCNA (BIND/IntAct/BioGRID/HPRD) [PMID 8093561, 9228079, 12171929, 24958773, 26496610, 35271311]; PHB1 (BioGRID) [PMID 27025967]; PHLDA3 (IntAct) [PMID 17353931]; PITX2 (IntAct) [PMID 20195357]; PLEKHA4 (BioGRID) [PMID 31091453]; PMS1 (BioGRID) [PMID 17148452]; PMS2 (BioGRID) [PMID 17148452]; POLR1G (BioGRID) [PMID 34079125]; PRKAR1A (IntAct/BioGRID/HPRD) [PMID 15096576, 15655353, 16582606]; PRKDC (BioGRID) [PMID 22863883]; PRKN (BioGRID) [PMID 35256949, 35509820]; PSMA1 (IntAct/BioGRID) [PMID 32296183]; PSMC3 (BioGRID) [PMID 26344197]; PSMC6 (BioGRID) [PMID 26344197]; PURA (BioGRID) [PMID 22939629]; PYHIN1 (BioGRID) [PMID 28077445]; RAD1 (BioGRID/HPRD) [PMID 11907025, 35831314]; RAD17 (IntAct/DIP/BioGRID/HPRD) [PMID 11907025, 14605214, 14624239, 28514442, 33961781, 35271311]; RAD18 (BioGRID) [PMID 18245774]; RAD23B (BioGRID) [PMID 24981860]; RAD9A (BioGRID/HPRD) [PMID 11907025, 35271311]; RAF1 (BioGRID) [PMID 36244648].
RFC2 interacts with RARA (BioGRID) [PMID 35271311]; RECQL4 (BioGRID) [PMID 29229926]; RFC1 (IntAct/BioGRID/HPRD) [PMID 9488738, 12192049, 15655353, 18245774, 22939629, 26344197]; RFC3 (IntAct/DIP/BioGRID/HPRD) [PMID 9228079, 9488738, 11907025, 12192049, 12930902, 14624239 and 3 more]; RFC4 (IntAct/DIP/BioGRID/HPRD) [PMID 9092549, 9228079, 9488738, 9751713, 11907025, 12192049 and 9 more]; RFC5 (IntAct/DIP/BioGRID/HPRD) [PMID 9228079, 9488738, 9751713, 11907025, 12192049, 12930902 and 6 more]; RPA1 (BioGRID) [PMID 24332808, 24981860, 26474068]; RPA2 (BioGRID) [PMID 24332808, 24981860]; RPA3 (IntAct/BioGRID) [PMID 24332808, 24981860]; RPL10 (IntAct/BioGRID) [PMID 26496610]; RPS16 (BioGRID) [PMID 35271311]; RRP1B (IntAct) [PMID 20926688]; RTCB (BioGRID) [PMID 22863883]; RTRAF (BioGRID) [PMID 22863883]; RYBP (IntAct) [PMID 34316702]; SETD3 (BioGRID) [PMID 26186194]; SKP2 (BioGRID) [PMID 34237211]; SLFN11 (BioGRID) [PMID 33536335]; SMARCAD1 (BioGRID) [PMID 21549307]; SNRNP70 (BioGRID) [PMID 29802200]; SNW1 (IntAct/BioGRID) [PMID 20467437]; SOX2 (BioGRID) [PMID 34732716]; SPRTN (BioGRID) [PMID 33567341]; SSBP1 (BioGRID) [PMID 24981860]; SSRP1 (BioGRID) [PMID 35271311].
RFC2 interacts with SUMO2 (BioGRID) [PMID 32786267]; SYK (IntAct/BioGRID) [PMID 32707033]; TCF7L2 (IntAct/BioGRID) [PMID 30833792]; TIPARP (BioGRID) [PMID 35439318]; TP53BP1 (BioGRID) [PMID 22990118]; TRAIP (BioGRID) [PMID 27462463]; TRIM25 (BioGRID) [PMID 29117863]; TRIM28 (BioGRID) [PMID 29955894]; TRIM29 (BioGRID) [PMID 26095369]; TRIM67 (BioGRID) [PMID 36215168]; UBC (BioGRID) [PMID 16196087]; UBE2O (BioGRID) [PMID 36273042]; USP10 (BioGRID) [PMID 35791074]; USP20 (IntAct/BioGRID) [PMID 19615732]; VAMP5 (IntAct/BioGRID) [PMID 30833792]; WWOX (BioGRID) [PMID 30619736]; WWP2 (BioGRID) [PMID 31048545]; YOD1 (IntAct/BioGRID) [PMID 32296183]; ZIC1 (IntAct/BioGRID) [PMID 32296183]; ZNF330 (BioGRID) [PMID 34079125]; ZRANB1 (BioGRID) [PMID 35944360].
RFC2 is in a complex with ATM (CORUM) [PMID 10783165]; BLM (CORUM) [PMID 10783165]; BRCA1 (CORUM) [PMID 10783165]; BRD4 (CORUM) [PMID 12192049]; CCNA2 (CORUM) [PMID 12006500]; CCNB1 (CORUM) [PMID 12006500]; CDK1 (CORUM) [PMID 12006500]; CDK2 (CORUM) [PMID 12006500]; CHTF18 (CORUM) [PMID 12171929, 12930902, 17545166]; CHTF8 (CORUM) [PMID 12930902, 17545166]; DSCC1 (CORUM) [PMID 12930902, 17545166]; HUS1 (CORUM) [PMID 11572977, 12578958]; LIG1 (CORUM) [PMID 12006500]; MLH1 (CORUM) [PMID 10783165]; MRE11 (CORUM) [PMID 10783165]; MSH2 (CORUM) [PMID 10783165]; MSH6 (CORUM) [PMID 10783165]; NBN (CORUM) [PMID 10783165]; PARP1 (CORUM) [PMID 12006500]; PCNA (CORUM) [PMID 12171929]; POLA1 (CORUM) [PMID 12006500]; POLA2 (CORUM) [PMID 12006500]; POLD1 (CORUM) [PMID 12006500]; POLE (CORUM) [PMID 12006500]; POLH (CORUM) [PMID 17545166].
RFC2 is in a complex with PPP2R1A (CORUM) [PMID 15655353]; RAD1 (CORUM) [PMID 11572977, 12578958]; RAD17 (IntAct/CORUM) [PMID 11572977, 11907025, 12578958, 14624239, 14681455, 15952889 and 1 more]; RAD50 (CORUM) [PMID 10783165]; RAD9A (CORUM) [PMID 11572977, 12578958]; RFC1 (IntAct/CORUM) [PMID 1670772, 8692848, 9488738, 10783165, 12006500, 12192049 and 2 more]; RFC3 (IntAct/CORUM) [PMID 1670772, 8692848, 9488738, 11572977, 11907025, 12006500 and 9 more]; RFC4 (IntAct/CORUM) [PMID 1670772, 8692848, 9488738, 10783165, 11572977, 11907025 and 10 more]; RFC5 (IntAct/CORUM) [PMID 1670772, 8692848, 9488738, 11572977, 11907025, 12006500 and 9 more]; RPA1 (CORUM) [PMID 12006500]; RPA2 (CORUM) [PMID 12006500]; RPA3 (CORUM) [PMID 12006500]; TOP1 (CORUM) [PMID 12006500].